# keratin filament (GO:0045095)

Organism: Mus musculus
Source: miEAA, GO Annotations indirect mature

microRNAs (8):
mmu-miR-149-5p, mmu-miR-155-5p, mmu-miR-24-3p, mmu-miR-297a-5p, mmu-miR-30e-5p, mmu-miR-31-5p, mmu-miR-425-5p, mmu-miR-758-3p
